Organism: Mus musculus
Source: miEAA, miRBase Seed family mature

microRNAs (1):
mmu-miR-7224-3p

microRNA set: CCACUGA
